Organism: Rattus norvegicus
Source: Rat Genome Database disease ontology annotations
Evidence codes: ISO sequence orthology

Genes annotated directly (1):
- Grin1 (glutamate ionotropic receptor NMDA type subunit 1): ISO from OMIM; ISO from ClinVar PMID:16199547

Disease: autosomal dominant neurodevelopmental disorder with or without hyperkinetic movements and seizures
An autosomal dominant intellectual developmental disorder characterized by profound developmental delay, severe intellectual disability with absent speech, muscular hypotonia, and a hyperkinetic movement disorder that has material basis in an autosomal dominant mutation of the GRIN1 gene on chromosome 9q34.3.
Identifier: DOID:0070038
Synonyms: autosomal dominant intellectual developmental disorder 8; autosomal dominant mental retardation 8; autosomal dominant non-syndromic intellectual disability 8; GRIN1-related disorder; MRD8; NDHMSD
Parent terms: is a autosomal dominant intellectual developmental disorder
